# NCI-H1435

Organism: Homo sapiens
Source: Harmonizome dataset COSMIC Cell Line Gene CNV Profiles
Set type: cell line
Association: gene-cell line associations by copy number variation of gene across cell lines
Measurement: copy number variation by microarray

Non-small cell lung cancer cell line. (BRENDA Tissue and Enzyme Source Ontology, BTO_0003004)

High copy number (53):
EREG, EPGN, MTHFD2L, AREG, SOX14, ACER3, TSKU, GUCY2EP, TENM4, NARS2, THRSP, NDUFC2-KCTD14, PAK1, NDUFC2, KCTD21, ALG8, KCTD14, USP35, AAMDC, CLNS1A, AQP11, GAB2, RSF1, LOC642414, TRIM49,
GRM5, TRIM53AP, GRM5-AS1, MIR4490, TYR, CHORDC1, TRIM64, TRIM64B, NOX4, UBTFL1, FOLH1B, MIR5692A1, RAB38, NAALAD2, TRIM49D2, TRIM77, TRIM49C, CTSC, PRCP, PCF11, ANKRD42, CCDC90B, DLG2, RAB30, SNORA70E,
MIR708, MIR5579, INTS4

Low copy number (4):
- TBC1D3P5 (TBC1 domain family member 3 pseudogene 5)
- MIR4522 (microRNA 4522)
- WSB1 (WD repeat and SOCS box containing 1)
- KSR1 (kinase suppressor of ras 1)
